Gene-disease associations from all sources, text mining included, DisGeNET
Organism: Homo sapiens

Short distal phalanx of the 4th finger: COL2A1
Short distal phalanx of the 5th toe: ARID1B
Short distal phalanx of toe: KCNH1, NOG, KAT6B, TRPV4
Short ear: CAMTA1, LAS1L
Short fetal femur length: TRIP11
Short fifth metatarsal: GNAS, HOXD13, USP7, RIPK4
Short first metatarsal: HOXA13
Short forearm: SHOX
Short iliac bones: EXOC6B, WDR19, DDRGK1, B3GALT6
Short mandibular rami: KCNJ2, NFIX
Short metacarpals with rounded proximal ends: ADAMTSL2
Short middle phalanx of the 2nd finger: RUNX2, HOXD13, GDF5, INTU
Short middle phalanx of the 3rd finger: GDF5
Short middle phalanx of the 4th finger: GDF5
Short middle phalanx of the 4th toe: PHF6
Short middle phalanx of toe: FGFR1, FGFR3, FGFR2, TRPV4
Short nasal bridge: NOTCH3, POMGNT1
Short nasal septum: ARSL, TFAP2A
Short neck (in some patients): ACTG1
Short palate: BPIFA1, S100A7, TNF
Short proximal phalanx of finger: BMPR1B, MTOR, IHH
Short proximal phalanx of hallux: IHH, FIG4, VAC14
Short proximal phalanx of the 2nd finger: KIF15
Short proximal phalanx of the 5th finger: KIF15
Short proximal phalanx of thumb: BMPR1B, IHH
Short rib dysplasia: IFT140, SMARCAD1, WDR35, IFT80, DYNC2H1
Short sacroiliac notch: SLC26A2, GPC4, FGFR3, GPC3
Short segment Hirschsprung's disease: RET, ACHE, CALB2, EDNRB, VCL
Short stature, postnatal: HUWE1
Short third metatarsal: HINT1, USP7, HUWE1
Short tubular bones of the hand: COL2A1, FLNB
Short upturned nose: ACTG1
Short uvula: TBX2, ZEB2, WDR35
Short-term memory impairment: APP, BDNF, KCTD13
Shortened trunk: GLB1
Shortening of all distal phalanges of the toes: FIG4, VAC14, TRPV4
Shortening of all middle phalanges of the toes: TRPV4
Shortening of all phalanges of fingers: SOX9, TRPS1, ANKRD11
Shortening of all phalanges of the toes: SOX9
Shortening of all proximal phalanges of the fingers: COL2A1, GDF5
